Organism: Homo sapiens
Source: DisGeNET, curated associations
Class: Neoplastic Process

Associated genes (8):
- PTCH1 (patched 1): score 0.52; CTD; 1 papers
- SMO (smoothened, frizzled class receptor): score 0.51; CTD; 1 papers
- EWSR1 (EWS RNA binding protein 1): score 0.40; CTD; 1 papers
- HES1 (hes family bHLH transcription factor 1): score 0.30; CTD; 1 papers
- NOTCH2 (notch receptor 2): score 0.30; CTD; 1 papers
- PMS2 (PMS1 homolog 2, mismatch repair system component): score 0.30; CTD; 1 papers
- PON1 (paraoxonase 1): score 0.30; CTD; 1 papers
- HEY1 (hes related family bHLH transcription factor with YRPW motif 1): score 0.30; CTD; 1 papers

Disease: Neuroectodermal Tumor, Primitive
UMLS: C0206663
